Organism: Homo sapiens
Source: Enrichr library ChEA 2022 (part 1 of 2)
Set type: target genes near binding peaks of a transcription factor in ChIP experiments
Resource: https://maayanlab.cloud/chea3/

Genes (3679):
A1BG, AAAS, AANAT, AARS2, ABCA1, ABCA2, ABCA3, ABCA7, ABCB10, ABCC10, ABCC12, ABCC5, ABCD4, ABCE1, ABHD14B, ABHD5, ABHD6, ABLIM3, ABRAXAS1, ABT1, ABTB2, ACAA1, ACAD10, ACAD9, ACAP2,
ACBD4, ACHE, ACIN1, ACO1, ACO2, ACOT4, ACOX1, ACSM1, ACSS2, ACTB, ACTG1, ACTL10, ACTN4, ACTR1B, ACTR5, ACTRT3, ACVR1, ACVR1C, ADAM11, ADAM17, ADAM9, ADAMTS17, ADAMTSL2, ADAP1, ADCK2,
ADCK5, ADCY4, ADGRD1, ADGRG6, ADGRL1, ADGRV1, ADK, ADNP, ADORA2B, ADRA2A, ADRA2B, ADRM1, ADSL, ADSS1, ADSS2, AFF1, AFF4, AFMID, AFTPH, AGBL3, AGFG2, AGK, AGO1, AGO2, AGPAT1,
AGTPBP1, AHCTF1, AHCY, AHCYL1, AHCYL2, AHNAK2, AHSG, AJM1, AJUBA, AKAP1, AKAP12, AKAP17A, AKAP5, AKAP8, AKAP9, AKR1A1, AKR1B15, AKR1D1, ALAD, ALCAM, ALDH16A1, ALDH3A2, ALDH4A1, ALDH5A1, ALDOA,
ALDOC, ALG10, ALG10B, ALG2, ALG3, ALG5, ALKBH1, ALKBH2, ALOXE3, ALPL, AMDHD2, AMER1, AMFR, AMHR2, AMN1, AMZ1, AMZ2, ANAPC11, ANAPC13, ANAPC2, ANAPC5, ANGEL1, ANKAR, ANKIB1, ANKLE1,
ANKLE2, ANKMY1, ANKRD10, ANKRD11, ANKRD13A, ANKRD13B, ANKRD13D, ANKRD17, ANKRD2, ANKRD24, ANKRD26, ANKRD31, ANKRD36, ANKRD36B, ANKRD39, ANKRD40, ANKRD40CL, ANKRD44, ANKRD46, ANKRD52, ANKRD6, ANKRD63, ANKS6, ANP32B, ANTKMT,
ANTXR1, ANXA2R, ANXA4, AP1B1, AP1G2, AP1S1, AP2A2, AP3B1, AP3M2, AP4E1, AP5B1, AP5S1, APBA1, APBA3, APBB2, APEH, API5, APLP2, APMAP, APOB, APOE, APP, APRT, AQP11, AQP6,
AQP7, ARAP3, ARF4, ARF5, ARF6, ARFGAP2, ARG2, ARHGAP1, ARHGAP22, ARHGAP27, ARHGAP29, ARHGAP39, ARHGDIA, ARHGEF11, ARHGEF16, ARHGEF17, ARHGEF18, ARHGEF2, ARHGEF40, ARHGEF9, ARID1A, ARID1B, ARID2, ARL14EP, ARL16,
ARL2BP, ARL4A, ARL6, ARL6IP1, ARL6IP4, ARL6IP5, ARL8B, ARMC12, ARMC5, ARMC7, ARMH4, ARPC2, ARPC3, ARPC4-TTLL3, ARRDC2, ARRDC4, ARSA, ARTN, ASAH1, ASB2, ASB6, ASB8, ASCL5, ASGR1, ASH1L,
ASIC1, ASL, ASMTL, ASNSD1, ASPSCR1, ASTL, ATAD2, ATAD3A, ATAD3B, ATAD5, ATF1, ATF3, ATF4, ATF6B, ATF7IP, ATG101, ATG16L1, ATG16L2, ATG2A, ATL2, ATL3, ATMIN, ATN1, ATP1B1, ATP1B3,
ATP2A2, ATP2C1, ATP5F1D, ATP5F1E, ATP5MC2, ATP6V0A1, ATP6V0C, ATP6V0D1, ATP6V1C1, ATP6V1F, ATP8A1, ATP8B2, ATP8B3, ATR, ATRIP, ATXN1, ATXN2, ATXN2L, ATXN3, ATXN7L1, ATXN7L2, ATXN7L3, ATXN7L3B, AURKAIP1, AVL9,
AXIN1, AXIN2, AZIN1, B3GALNT2, B3GALT4, B3GAT2, B3GLCT, B3GNT2, B3GNT7, B4GALNT1, B4GALT1, B4GALT4, B9D1, BACE2, BACH1, BAG6, BAIAP2L1, BAIAP2L2, BAMBI, BANP, BASP1, BAZ1B, BAZ2A, BBC3, BBIP1,
BBS10, BBS9, BBX, BCAP29, BCAR1, BCAS4, BCKDK, BCL2L1, BCL6, BCL6B, BCL7B, BCL7C, BCLAF1, BCR, BDH1, BDH2, BDNF, BEND3, BEND6, BEST1, BFSP1, BHLHE40, BICD1, BICD2, BICDL1,
BICDL2, BICRA, BIRC2, BIRC5, BIRC6, BLOC1S1, BLOC1S3, BLOC1S6, BLVRA, BLVRB, BMP1, BNIP1, BNIP3, BOP1, BORCS8, BPIFB1, BPNT1, BPTF, BRAF, BRAT1, BRD10, BRD2, BRD3OS, BRD7, BRF2,
BRI3, BRINP2, BRMS1, BRMS1L, BRPF1, BRPF3, BRSK1, BRWD3, BSG, BTG2, BUD23, BYSL, BZW1, C1QBP, C1QC, C1QL4, C1QTNF1, C1QTNF6, C1R, C1RL, C1S, CA11, CA13, CA14, CA2,
CAAP1, CAB39, CAB39L, CABIN1, CABLES2, CACFD1, CACNA1A, CACNA1H, CACNA2D1, CACNB3, CACTIN, CADM2, CADPS2, CALB2, CALCB, CALCOCO2, CALM1, CALR, CALR3, CAMK2D, CAMKK2, CAMLG, CAMTA1, CAMTA2, CANT1,
CANX, CAPN1, CAPN2, CAPNS1, CAPRIN2, CAPZA2, CAPZB, CARM1, CARMIL1, CARNMT1, CARS1, CARS2, CASD1, CASKIN1, CASKIN2, CASP6, CASP7, CASTOR1, CASZ1, CATSPERD, CATSPERE, CATSPERG, CATSPERZ, CAV1, CBFA2T2,
CBFA2T3, CBL, CBLL1, CBX1, CBX3, CBX4, CBX6, CBX8, CC2D2A, CCDC107, CCDC12, CCDC124, CCDC159, CCDC174, CCDC175, CCDC177, CCDC40, CCDC42, CCDC43, CCDC50, CCDC57, CCDC59, CCDC6, CCDC71L, CCDC77,
CCDC80, CCDC83, CCDC85A, CCDC85B, CCDC85C, CCDC88B, CCDC88C, CCDC9, CCDC92, CCDC97, CCM2, CCN1, CCN3, CCNB3, CCNE2, CCNF, CCNG2, CCNI, CCNK, CCNT1, CCNT2, CCR10, CCT5, CCT6A, CD160,
CD300LG, CD320, CD63, CD72, CD8A, CDC25B, CDC34, CDC37, CDC42BPB, CDC42BPG, CDC42EP2, CDC42EP4, CDC42SE2, CDC50B, CDC5L, CDC73, CDCA4, CDCA8, CDH23, CDH24, CDIPT, CDK13, CDK17, CDK18, CDK2AP1,
CDK3, CDK4, CDK5R1, CDK5RAP3, CDK6, CDK9, CDKAL1, CDKN1A, CDKN1C, CDKN2B, CDKN2D, CDKN3, CDON, CDPF1, CDR2L, CDV3, CDYL, CEACAM1, CEACAM5, CEACAM6, CEACAM8, CEBPA, CEBPB, CEBPD, CEBPE,
CEBPG, CELF1, CELF5, CELSR3, CEMIP, CEMIP2, CENPM, CENPS-CORT, CENPX, CEP135, CEP250, CEP70, CEP85, CERS1, CERS5, CES3, CFAP184, CFAP410, CFAP45, CFAP52, CFAP65, CFAP77, CFAP99, CFLAR, CGRRF1,
CHAF1A, CHAMP1, CHCHD10, CHCHD3, CHCHD5, CHCHD7, CHD1L, CHD6, CHD9, CHDH, CHEK1, CHFR, CHIT1, CHMP5, CHMP6, CHMP7, CHP1, CHPF, CHRAC1, CHST13, CIAO3, CIAPIN1, CIART, CIB1, CIB2,
CIDEB, CIMAP1B, CIRBP, CISD3, CITED2, CITED4, CIZ1, CKAP2, CKB, CKS2, CLASP2, CLBA1, CLCF1, CLCN6, CLDN1, CLDN3, CLDND1, CLEC11A, CLIP1, CLK2, CLN3, CLPB, CLPX, CLSPN, CLTB,
CLTC, CLU, CLUH, CLUL1, CMC2, CMTM3, CMTM4, CMTR1, CNBP, CNDP2, CNEP1R1, CNGA1, CNIH1, CNNM2, CNNM3, CNNM4, CNOT10, CNOT11, CNOT3, CNOT9, CNP, CNPPD1, CNPY4, CNTFR, CNTRL,
COA6, COBLL1, COG2, COG7, COIL, COL14A1, COL1A1, COL1A2, COL26A1, COL27A1, COL6A2, COL8A2, COLGALT1, COMMD2, COMMD5, COMMD6, COMTD1, COPG1, COPRS, COPS6, COPS7A, COPS7B, COPS8, COPZ1, COQ2,
COQ7, CORIN, CORO1C, CORO6, COTL1, COX11, COX14, COX20, COX4I1, COX6A1, COX7A2L, COXFA4L2, CPED1, CPNE2, CPNE4, CPNE5, CPNE8, CPPED1, CPSF1, CPSF4, CPVL, CRABP2, CRB2, CRBN, CRCP,
CREB3L1, CREB3L4, CREBBP, CREBZF, CREG1, CRELD1, CREM, CRH, CRIP2, CRKL, CRLF3, CROT, CRTC2, CRYM, CS, CSE1L, CSF3, CSGALNACT2, CSHL1, CSK, CSMD3, CSNK1A1, CSNK1G2, CSPP1, CSTB,
CTDSP1, CTDSP2, CTHRC1, CTSL, CTSO, CTU1, CTXN1, CUEDC1, CUL3, CUX1, CXADR, CYB561D1, CYB5A, CYBC1, CYC1, CYCS, CYP1B1, CYP20A1, CYP2R1, CYP46A1, CYP51A1, CYP7B1, CYREN, D2HGDH, DAD1,
DAG1, DAGLA, DAGLB, DAND5, DAZAP1, DAZAP2, DBF4B, DBNL, DBP, DCAF1, DCAF15, DCAF17, DCAF4, DCAF5, DCDC2, DCTN1, DCTN6, DCTPP1, DCXR, DDB1, DDHD2, DDI2, DDX17, DDX18, DDX20,
DDX23, DDX46, DDX47, DDX51, DDX54, DDX55, DDX56, DDX59, DDX6, DECR1, DECR2, DEF6, DEF8, DEK, DENND3, DENND4B, DENND6A, DENND6B, DENR, DEPTOR, DERL1, DESI2, DET1, DEXI, DGAT1,
DGCR6L, DGCR8, DGKA, DGKD, DGKZ, DHDDS, DHRS1, DHRS13, DHRS2, DHRS7, DHX16, DHX30, DHX34, DHX8, DIAPH1, DIDO1, DIP2B, DIPK1A, DIPK2A, DLD, DLEC1, DLGAP4, DLK2, DLX2, DLX3,
DMKN, DMTF1, DMTN, DNAAF1, DNAAF2, DNAJA1, DNAJA3, DNAJB1, DNAJB12, DNAJB2, DNAJB6, DNAJB9, DNAJC10, DNAJC11, DNAJC14, DNAJC19, DNAJC22, DNAJC8, DNAL1, DNER, DNLZ, DNM1, DNM2, DNMBP, DNMT1,
DNMT3A, DNMT3B, DNPEP, DNPH1, DOCK6, DOLPP1, DOP1A, DOT1L, DPAGT1, DPEP2, DPH7, DPM3, DPP8, DPP9, DPY19L1, DPY19L4, DPYS, DPYSL2, DPYSL3, DRAP1, DRC12, DRC4, DRC8, DRD1, DRG1,
DSCAML1, DSCC1, DSN1, DTD1, DTWD2, DTX4, DUS4L, DUSP1, DUSP10, DUSP11, DUSP13B, DUSP22, DUSP23, DUSP3, DUSP7, DVL1, DYNC1H1, DYNC1LI1, DYNC1LI2, DYNLL1, DYNLT1, DYRK1A, DYRK2, DYRK3, DYRK4,
E2F1, E2F3, E2F6, E4F1, EARS2, ECHS1, ECI1, ECT2, ECT2L, EDEM1, EDN1, EDN2, EEA1, EEF1D, EEF1G, EEF2, EEF2K, EEFSEC, EEIG1, EEIG2, EFCAB13, EFCAB14, EFEMP2, EFHD1, EFNA2,
EFNA3, EFNB1, EFNB2, EFR3A, EGFR, EGLN1, EGLN2, EGR1, EHBP1L1, EHD1, EHD2, EHMT2, EI24, EID2, EID2B, EIF1, EIF1AD, EIF1B, EIF2B4, EIF2B5, EIF2D, EIF2S1, EIF2S2, EIF2S3, EIF3B,
EIF3F, EIF3G, EIF3K, EIF4A2, EIF4E2, EIF4ENIF1, EIF4H, EIF5, EIF5B, EIPR1, ELAC2, ELAVL1, ELAVL3, ELF2, ELF3, ELF5, ELK4, ELL2, ELMO1, ELMO2, ELMO3, ELMOD2, ELN, ELOA, ELOB,
ELP5, ELP6, EMC10, EMC9, EME2, EMG1, EML2, EML3, EMX1, ENC1, ENDOG, ENDOU, ENDOV, ENOSF1, ENPP3, ENPP5, ENTPD2, ENTR1, ENY2, EOGT, EP400, EPB41L1, EPB41L2, EPB41L4B, EPC1,
EPHA4, EPHA6, EPHB1, EPHB3, EPHB6, EPN2, EPN3, EPOP, EPRS1, EPS15L1, ERBB3, ERCC1, ERCC4, ERF, ERG28, ERGIC1, ERGIC3, ERI1, ERLIN2, ERMARD, ERMP1, ERP29, ERRFI1, ESAM, ESCO1,
ESR2, ESRP1, ESRP2, ESRRA, ESS2, ESYT1, ESYT2, ETFBKMT, EVI5L, EVPL, EWSR1, EXO5, EXOC7, EXOG, EXOSC6, EXOSC8, EXT1, EXT2, EZH1, EZR, F11R, F2R, FA2H, FAAH, FAAP100,
FAAP20, FABP5, FABP6, FAF2, FAIM, FAM111A, FAM120A, FAM133B, FAM151B, FAM161B, FAM162A, FAM167A, FAM171A2, FAM174C, FAM178B, FAM185A, FAM20B, FAM220A, FAM222A, FAM222B, FAM234A, FAM241B, FAM32A, FAM3C, FAM47E-STBD1,
FAM50B, FAM53B, FAM53C, FAM76A, FAM76B, FAM89B, FANCF, FAR1, FARP1, FARP2, FASN, FBRS, FBXL14, FBXL15, FBXL19, FBXL20, FBXO11, FBXO24, FBXO32, FBXO33, FBXO34, FBXO42, FBXO43, FBXW11, FBXW5,
FCHO2, FCHSD2, FCRL6, FDFT1, FEM1A, FES, FFAR1, FGD3, FGF1, FGF11, FGF18, FGF7, FGF8, FGFRL1, FGGY, FGL1, FHL2, FIBP, FIS1, FITM2, FKBP14, FKBP15, FKBP2, FKBP3, FKBP4,
FKBP5, FKBP7, FKBP8, FKBPL, FLAD1, FLNA, FLNB, FLOT2, FLT3LG, FLVCR2, FLYWCH1, FLYWCH2, FMNL3, FMO4, FNDC3B, FNDC5, FNTB, FOS, FOSB, FOXA1, FOXA3, FOXD2, FOXJ2, FOXK1, FOXK2,
FOXN2, FOXO3, FRMD3, FRMD6, FRS3, FSIP2, FSTL3, FTH1, FUCA1, FUS, FUT1, FUT8, FXN, FXR2, FXYD3, FXYD7, FYB1, FYB2, FZD1, FZD5, G2E3, G6PC3, GAA, GAB1, GAB2,
GABBR1, GABPB2, GABRB1, GAD1, GADD45B, GADD45G, GALK1, GALNT10, GALNT11, GALNT4, GAMT, GANAB, GAPVD1, GAREM1, GAS2L1, GASK1B, GATA2, GATAD1, GATC, GCC1, GCDH, GCFC2, GCH1, GCLC, GCLM,
GCN1, GDF5, GDF7, GDNF, GDPD1, GDPD3, GET1, GET3, GET4, GFER, GFM1, GFPT1, GGA1, GGA2, GGACT, GGNBP2, GGT7, GH1, GH2, GHDC, GHITM, GHR, GHRHR, GID4, GINM1,
GINS4, GJC3, GKAP1, GLB1, GLCE, GLI1, GLI4, GLIPR1L2, GLIPR2, GLIS2, GLRX, GLTP, GLTPD2, GLYR1, GMCL1, GMFB, GMIP, GMPPB, GMPS, GNA13, GNAI1, GNAI2, GNAT1, GNB1L, GNB2,
GNL3, GNPDA1, GNPTAB, GOLGA1, GOLGA3, GOLGA4, GOLGB1, GOLIM4, GOLT1A, GON4L, GON7, GORASP2, GOSR1, GOT2, GPAA1, GPAT4, GPCPD1, GPD1L, GPER1, GPHN, GPN3, GPR108, GPR142, GPR156, GPR160,
GPR162, GPR180, GPRC5B, GPSM3, GPT, GPX1, GPX4, GRAMD1A, GRAMD1C, GRB10, GRB2, GRHL1, GRHL2, GRIK4, GRIN2A, GRIN2C, GRIN3B, GRINA, GRK2, GRK5, GRK6, GRM4, GRM8, GRPEL1, GSE1,
GSK3B, GSKIP, GSS, GSTA4, GSTO2, GSTZ1, GTF2A1, GTF2H1, GTF2IRD2B, GTF3A, GTF3C5, GTPBP10, GTSE1, GUCD1, GUK1, GXYLT1, GYS1, GZF1, H1-10, H2AC21, H2AX, H2AZ1, H2AZ2, H2BC13, H3-3A,
H3-3B, H6PD, HABP4, HACD2, HACD3, HACL1, HADHA, HAGH, HARBI1, HAUS5, HAX1, HBEGF, HBP1, HBQ1, HBS1L, HCFC1R1, HCN3, HCRT, HDAC10, HDAC11, HDAC4, HDAC5, HDDC3, HEATR5A, HEBP1,
HEBP2, HECTD1, HEMK1, HERC3, HERC6, HES1, HES2, HES3, HES4, HEXD, HEXIM1, HEXIM2, HEY1, HGFAC, HGSNAT, HIBADH, HIBCH, HIC1, HIF1A, HIF1AN, HILPDA, HINFP, HINT1, HINT2, HINT3,
HIP1, HIPK1, HIPK2, HIVEP1, HIVEP2, HK2, HLA-DMA, HLA-E, HLCS, HM13, HMBS, HMG20B, HMGA1, HMGCS1, HMOX2, HNRNPA3, HNRNPD, HNRNPDL, HNRNPF, HNRNPL, HNRNPLL, HNRNPUL1, HOMER3, HOOK1, HOOK2,
HOXA10, HOXA7, HOXA9, HOXB5, HOXB6, HOXB7, HOXB8, HOXC10, HOXC5, HOXD12, HP1BP3, HPCAL1, HPD, HPS3, HRAS, HROB, HS1BP3, HS3ST1, HSD11B1L, HSD11B2, HSD17B1, HSD17B14, HSD3B7, HSP90AB1, HSPA1B,
HSPA2, HSPB1, HSPE1-MOB4, HYAL2, HYLS1, HYOU1, IARS1, IBA57, ICAM1, IDE, IDH1, IER2, IER5, IER5L, IFI6, IFRD1, IFRD2, IFT140, IFT22, IFT38, IFT43, IFT46, IFT88, IGF1R, IGF2,
IGF2R, IGFBP3, IGFBP6, IGSF11, IGSF8, IGSF9, IKZF2, IKZF3, IL12A, IL1RAP, IL6R, IL6ST, ILF2, ILKAP, ILRUN, IMMP2L, IMP4, IMPDH2, INCA1, INF2, ING1, INHBA, INHBE, INIP, INKA1,
INO80, INO80C, INPP4B, INPP5A, INPP5E, INPP5J, INPP5K, INPPL1, INSIG1, INTS1, INTS10, INTS13, INTS14, INTS3, INTS6, INTS7, INTS8, IP6K3, IPMK, IPO9, IQCE, IQCN, IQGAP2, IQSEC1, IRF2BP1,
IRF2BPL, IRF7, IRF9, IRGQ, IRS1, ISG20L2, ISOC1, ISY1, ITFG2, ITGA4, ITGA9, ITGAE, ITGB2, ITGB5, ITPK1, ITPKC, ITPR2, ITPRID2, ITPRIP, IZUMO4, JADE1, JAG1, JAG2, JAK2, JAKMIP3,
JARID2, JMJD6, JMJD8, JOSD1, JRK, JUN, JUP, KALRN, KANK1, KANK2, KANSL1L, KANSL3, KAT2A, KAT2B, KAT5, KAT7, KAT8, KATNA1, KATNAL1, KATNBL1, KAZALD1, KAZN, KCNA2, KCNAB2, KCNB1,
KCND2, KCNH1, KCNIP3, KCNJ11, KCNJ2, KCNT1, KCTD11, KCTD13, KCTD15, KCTD18, KCTD6, KCTD7, KCTD9, KDELR1, KDM2A, KDM2B, KDM3B, KDM4B, KDM4C, KDM6B, KDM7A, KEAP1, KHDRBS1, KHK, KHNYN,
KIAA0040, KIAA0319, KIAA1549, KIAA1755, KIF13B, KIF14, KIF17, KIF1B, KIF22, KIF26A, KIF26B, KIF27, KIFC1, KIFC2, KIFC3, KISS1R, KLC1, KLC2, KLC3, KLF1, KLF10, KLF14, KLF15, KLF16, KLF2,
KLF4, KLF6, KLF7, KLHDC10, KLHDC2, KLHDC8B, KLHDC9, KLHL11, KLHL12, KLHL18, KLHL21, KLHL22, KLHL24, KLHL27, KLK10, KMT2A, KMT2B, KMT5B, KPNA3, KPNA4, KPNB1, KRABD2, KRI1, KRT15, KRT8,
KRTCAP2, KRTCAP3, L3HYPDH, LAMB2, LAMC1, LAMP1, LAMTOR4, LANCL2, LAP3, LARGE1, LARP1, LARP1B, LARP7, LAS1L, LATS2, LBHD1, LBR, LCA5L, LCN12, LEFTY1, LENG1, LETM2, LETMD1, LGI4, LGMN,
LGR6, LHPP, LIG1, LIG3, LIMCH1, LIMD1, LIMK2, LIN7B, LINGO1, LINS1, LIPT2, LKAAEAR1, LLGL2, LMNA, LMNB1, LMNB2, LMNTD2, LMOD3, LMTK2, LOC391322, LOC728743, LOC93622, LONRF1, LPCAT3, LPCAT4,
LPGAT1, LPIN3, LPO, LRATD2, LRCH3, LRIG1, LRIG2, LRP10, LRP11, LRP12, LRRC14, LRRC23, LRRC37A3, LRRC37B, LRRC42, LRRC45, LRRC47, LRRC56, LRRC59, LRRC61, LRRC71, LRRC73, LRRD1, LRRK1, LRWD1,
LSG1, LSM11, LSM2, LSM5, LSM7, LSR, LTB, LTBP2, LTBR, LTC4S, LUC7L2, LY6G5C, LYPLA1, LYPLAL1, LYRM9, LYSET, LYSMD3, LZTS2, LZTS3, MACROH2A1, MAD2L1BP, MAF1, MAFA, MAFB, MAFG,
MAGI1, MAGIX, MAML2, MAN1A1, MAN2A2, MAN2C1, MANF, MAP1S, MAP2, MAP2K1, MAP2K3, MAP2K7, MAP3K15, MAP3K5, MAP3K6, MAP3K9, MAP4K5, MAP7, MAPK11, MAPK13, MAPK14, MAPK1IP1L, MAPK3, MAPK8IP3, MAPK9,
MAPKAPK3, MAPT, MARCHF2, MARCKS, MARCKSL1, MARK2, MARK3, MARS1, MARVELD3, MAST1, MAT2B, MATN2, MAU2, MAX, MAZ, MB, MBLAC1, MBOAT2, MBTPS1, MC5R, MCM2, MCM7, MCOLN1, MCRIP1, MCRIP2,
MCU, MCUR1, MDGA1, MDM2, MDP1, MEAF6, MECOM, MED12L, MED13, MED13L, MED15, MED16, MED17, MED25, MED26, MED4, MED6, MEF2D, MEI1, MELTF, MERTK, MESP1, MESP2, MEST, METTL15,
METTL21A, METTL23, METTL26, METTL2B, METTL5, METTL8, METTL9, MEX3B, MFSD11, MFSD12, MFSD8, MGAT5B, MGRN1, MGST3, MIA2, MIB1, MICAL3, MICU3, MIDN, MIEF2, MIEN1, MIF, MIF4GD, MINPP1, MIPEP,
MIPOL1, MIS18BP1, MISP3, MKKS, MKLN1, MKNK1, MKNK2, MKRN2, MKS1, MLEC, MLF2, MLH3, MLLT1, MLLT11, MLST8, MLXIP, MLXIPL, MMAA, MMAB, MND1, MNT, MNX1, MOAP1, MOK, MON1A,
MORN3, MOSPD3, MOV10L1, MPC1, MPHOSPH8, MPLKIP, MPND, MPP2, MPP7, MPST, MPV17, MPV17L2, MRGBP, MRO, MROH5, MRPL1, MRPL11, MRPL15, MRPL17, MRPL23, MRPL24, MRPL34, MRPL38, MRPL39, MRPL4

Gene set: CTCF 33576154 ChIP-Seq Human Liver ProstateCancer
Study: PMID:33576154
